TG(16:0/18:0/18:1(9Z))[iso6]
Homo sapiens, Harmonizome dataset HMDB Metabolites of Enzymes

Link: http://www.hmdb.ca/metabolites/HMDB05367
Set type: metabolite
Association: protein-metabolite associations by manual literature curation
Measurement: association by literature curation

Genes (30):
CES1, MOGAT2, DGAT2, LIPC, CEL, PLIN4, LIPF, PNPLA2, MGLL, PNLIPRP2, CPT2, LIPE, MOGAT1, PNPLA4, APOC2, P4HB, PNLIPRP3, LIPG, PNPLA3, CPT1A, PNLIP, CPT1B, LIPA, GPAT3, MTTP,
DGAT1, PLB1, LPL, MOGAT3, PNLIPRP1
